Pancreas-L1-alpha Islet Cell
Homo sapiens, Enrichr library Azimuth 2023

Set type: marker genes of a cell type
Resource: https://azimuth.hubmapconsortium.org/

Genes (9):
- CRYBA2 (crystallin beta A2)
- GC (GC vitamin D binding protein)
- GPX3 (glutathione peroxidase 3)
- MAFB (MAF bZIP transcription factor B)
- PCSK2 (proprotein convertase subtilisin/kexin type 2)
- PEMT (phosphatidylethanolamine N-methyltransferase)
- PPP1R1A (protein phosphatase 1 regulatory inhibitor subunit 1A)
- TM4SF4 (transmembrane 4 L six family member 4)
- TTR (transthyretin)
